Organism: Homo sapiens
Source: Harmonizome dataset Pathway Commons Protein-Protein Interactions
Set type: interacting protein
Association: protein-protein associations from low-throughput or high-throughput protein-protein interaction data
Measurement: association by data aggregation

Genes (86):
- PER3 (period circadian regulator 3)
- EIF4A1 (eukaryotic translation initiation factor 4A1)
- HIF1A (hypoxia inducible factor 1 subunit alpha)
- NACA4P (NACA family member 4, pseudogene)
- CPS1 (carbamoyl-phosphate synthase 1)
- BTRC (beta-transducin repeat containing E3 ubiquitin protein ligase)
- FAM110A (family with sequence similarity 110 member A)
- SNX22 (sorting nexin 22)
- HNRNPA1 (heterogeneous nuclear ribonucleoprotein A1)
- CLOCK (clock circadian regulator)
- TAGLN2 (transgelin 2)
- RBPMS (RNA binding protein, mRNA processing factor)
- SACK1D (scaffolding CK1 anchoring protein D)
- MYC (MYC proto-oncogene, bHLH transcription factor)
- STK3 (serine/threonine kinase 3)
- FAM110C (family with sequence similarity 110 member C)
- SNX24 (sorting nexin 24)
- PPIA (peptidylprolyl isomerase A)
- AP2M1 (adaptor related protein complex 2 subunit mu 1)
- PKM (pyruvate kinase M1/2)
- SACK1B (scaffolding CK1 anchoring protein B)
- PRDX4 (peroxiredoxin 4)
- FBXL3 (F-box and leucine rich repeat protein 3)
- VPS13B (vacuolar protein sorting 13 homolog B)
- AHCYL1 (adenosylhomocysteinase like 1)
- GPI (glucose-6-phosphate isomerase)
- PAXIP1 (PAX interacting protein 1)
- SACK1H (scaffolding CK1 anchoring protein H)
- LTV1 (LTV1 ribosome biogenesis factor)
- AHNAK (AHNAK nucleoprotein)
- PFN1 (profilin 1)
- FAM110B (family with sequence similarity 110 member B)
- PCBP1 (poly(rC) binding protein 1)
- UBC (ubiquitin C)
- FAM199X (family with sequence similarity 199, X-linked)
- HMMR (hyaluronan mediated motility receptor)
- WDR5 (WD repeat domain 5)
- CSNK1E (casein kinase 1 epsilon)
- CCDC57 (coiled-coil domain containing 57)
- RIPOR2 (RHO family interacting cell polarization regulator 2)
- EIF5A (eukaryotic translation initiation factor 5A)
- CRY2 (cryptochrome circadian regulator 2)
- CUL2 (cullin 2)
- TIMELESS (timeless circadian regulator)
- DVL2 (dishevelled segment polarity protein 2)
- PER2 (period circadian regulator 2)
- SEC16A (SEC16 homolog A, endoplasmic reticulum export factor)
- CSNK1D (casein kinase 1 delta)
- FBXW11 (F-box and WD repeat domain containing 11)
- MCC (MCC regulator of Wnt signaling pathway)
- UNC45A (unc-45 myosin chaperone A)
- CUL1 (cullin 1)
- PRMT5 (protein arginine methyltransferase 5)
- USP9Y (ubiquitin specific peptidase 9 Y-linked)
- TKT (transketolase)
- GPRASP1 (G protein-coupled receptor associated sorting protein 1)
- RASAL2 (RAS protein activator like 2)
- AP2A1 (adaptor related protein complex 2 subunit alpha 1)
- CRY1 (cryptochrome circadian regulator 1)
- RRP12 (ribosomal RNA processing 12 homolog)
- BMAL1 (basic helix-loop-helix ARNT like 1)
- MIF (macrophage migration inhibitory factor)
- SAV1 (salvador family WW domain containing protein 1)
- ELOB (elongin B)
- ZSWIM8 (zinc finger SWIM-type containing 8)
- CSNK1G2 (casein kinase 1 gamma 2)
- RAN (RAN, member RAS oncogene family)
- SEC13 (SEC13 homolog, nuclear pore and COPII component)
- ADAM22 (ADAM metallopeptidase domain 22)
- ACACA (acetyl-CoA carboxylase alpha)
- KLHDC3 (kelch domain containing 3)
- AHCYL2 (adenosylhomocysteinase like 2)
- TSR1 (TSR1 ribosome maturation factor)
- NRF1 (nuclear respiratory factor 1)
- PPP6R3 (protein phosphatase 6 regulatory subunit 3)
- NME1 (NME/NM23 nucleoside diphosphate kinase 1)
- GAPVD1 (GTPase activating protein and VPS9 domains 1)
- C1QBP (complement C1q binding protein)
- MAX (MYC associated transcriptional regulator X)
- FARP2 (FERM, ARH/RhoGEF and pleckstrin domain protein 2)
- STOX2 (storkhead box 2)
- MTA2 (metastasis associated 1 family member 2)
- SKP1 (S-phase kinase associated protein 1)
- PGK1 (phosphoglycerate kinase 1)
- NME2P1 (NME2 pseudogene 1)
- USP9X (ubiquitin specific peptidase 9 X-linked)

Gene set: PER1
period circadian clock 1. This gene is a member of the Period family of genes and is expressed in a circadian pattern in the suprachiasmatic nucleus, the primary circadian pacemaker in the mammalian brain. Genes in this family encode components of the circadian rhythms of locomotor activity, metabolism, and behavior. This gene is upregulated by CLOCK/ARNTL heterodimers but then represses this upregulation in a feedback loop using PER/CRY heterodimers to interact with CLOCK/ARNTL. Polymorphisms in this gene may increase the risk of getting certain cancers. Alternative splicing has been observed in this gene; however, these variants have not been fully described. [provided by RefSeq, Jan 2014] (NCBI Entrez Gene Database, 5187)
Link: http://www.ncbi.nlm.nih.gov/gene/5187
